Set: GOBP_RUFFLE_ASSEMBLY
Species: Homo sapiens
Database: MSigDB 2026.2.Hs, GO biological process
Description: ruffle assembly
Exact source: GO:0097178

Members (33):
- NDEL1 (nudE neurodevelopment protein 1 like 1)
- PFN1 (profilin 1)
- USP17L2 (ubiquitin specific peptidase 17 like family member 2)
- EPS8L1 (EPS8 signaling adaptor L1)
- RAC1 (Rac family small GTPase 1)
- ABI3 (ABI family member 3)
- INPP5K (inositol polyphosphate-5-phosphatase K)
- NLGN1 (neuroligin 1)
- ARHGAP24 (Rho GTPase activating protein 24)
- HRAS (HRas proto-oncogene, GTPase)
- BAG4 (BAG cochaperone 4)
- TSLIG3A (tRNA splicing ligase complex subunit 3A)
- EVL (Enah/Vasp-like)
- EPS8 (EGFR pathway substrate 8, signaling adaptor)
- AIF1 (allograft inflammatory factor 1)
- ARF6 (ARF GTPase 6)
- P2RY12 (purinergic receptor P2Y12)
- AIF1L (allograft inflammatory factor 1 like)
- EPS8L2 (EPS8 signaling adaptor L2)
- EPS8L3 (EPS8 signaling adaptor L3)
- DEF8 (differentially expressed in FDCP 8 homolog)
- TACSTD2 (tumor associated calcium signal transducer 2)
- RCC2 (regulator of chromosome condensation 2)
- CARMIL2 (capping protein regulator and myosin 1 linker 2)
- STAP1 (signal transducing adaptor family member 1)
- CAV1 (caveolin 1)
- PFN2 (profilin 2)
- SH3YL1 (SH3 and SYLF domain containing 1)
- PIP5K1A (phosphatidylinositol-4-phosphate 5-kinase type 1 alpha)
- KANK1 (KN motif and ankyrin repeat domains 1)
- PLEKHM1 (pleckstrin homology and RUN domain containing M1)
- CORO1C (coronin 1C)
- COBL (cordon-bleu WH2 repeat protein)
